AVPR1A (Homo sapiens): relations recorded in curated interaction databases

AVPR1A interacts with ACKR3 (IntAct) [PMID 29386406]; ARRB2 (BIND) [PMID 16093556]; AVP (HPRD) [PMID 8106369]; C1QA (BIND) [PMID 16093556]; CXCR4 (IntAct) [PMID 29386406]; GRK5 (BioGRID/HPRD) [PMID 10858434]; KDF1 (BIND) [PMID 16511036]; PRKCA (BioGRID/HPRD) [PMID 10858434]; PSMD14 (BioGRID) [PMID 30745168].